Structure: entopterygoid
Species: Danio rerio
Database: Alliance of Genome Resources curated wild-type expression
Description: The entopterygoid is a dermal bone that forms the anteroventral and ventral surface of the orbit. It develops as a long sliver of bone developing in the membrane dorsomedial to the palatoquadrate cartilage (3.8 mm NL).
Identifier: ZFA:0000657
Synonyms: endopterygoid; mesopterygoid
Parent terms: is a dermal bone; part of dermatocranium; part of palatoquadrate arch
Aspect: zebrafish anatomy

Genes expressed here (10):
- bmper (BMP binding endothelial regulator): (Hatching:Pec-fin, RNA in situ) PMID:19161246
- col10a1a (collagen, type X, alpha 1a): (Larval:Day 5, RNA in situ) PMID:23852131; (Larval:Day 5, RNA in situ) PMID:19161246; 6 more
- col1a2 (collagen, type I, alpha 2): (Larval:Day 5, RNA in situ) PMID:19161246; (Larval:Day 4, RNA in situ) PMID:19161246; 2 more
- dlx2b (distal-less homeobox 2b): (Larval:Day 5, RNA in situ) PMID:16534783; (Larval:Day 4, RNA in situ) PMID:16534783
- dlx5a (distal-less homeobox 5a): (Larval:Day 4, RNA in situ) PMID:16534783; (Larval:Protruding-mouth, RNA in situ) PMID:16534783
- panx3 (pannexin 3): (Larval:Day 4, RNA in situ) PMID:26183770
- runx2b (RUNX family transcription factor 2b): (Hatching:Pec-fin, RNA in situ) PMID:19161246; (Larval:Protruding-mouth, RNA in situ) PMID:19161246
- sp7 (Sp7 transcription factor): (Larval:Day 4, RNA in situ) PMID:18927155; (Larval:Day 4, RNA in situ) PMID:18654627; 1 more
- sparc (secreted protein, acidic, cysteine-rich (osteonectin)): (Larval:Day 5, RNA in situ) PMID:19161246; (Larval:Protruding-mouth, RNA in situ) PMID:19161246; 1 more
- spp1 (secreted phosphoprotein 1): (Larval:Day 5, RNA in situ) PMID:24402279
